LIPT2 (Homo sapiens): relations recorded in curated interaction databases

LIPT2 interacts with BCAR1 (BioGRID) [PMID 33001583]; ST14 (BioGRID) [PMID 33961781].